Compound: L-249313
Species: Homo sapiens
Database: Probes & Drugs

Targets (4):
- ADORA3 (adenosine A3 receptor): biochemical pActivity 7.89; cellular pActivity 6.77
- ADORA2A (adenosine A2a receptor): biochemical pActivity 4.56
- ADORA2B (adenosine A2b receptor): cellular pActivity 5.52
- ADORA1 (adenosine A1 receptor): biochemical pActivity 5.28
